Gene set: KLF14
Species: Homo sapiens
Database: Harmonizome dataset JASPAR Predicted Human Transcription Factor Targets 2025
Description: Kruppel-like factor 14. This intronless gene encodes a member of the Kruppel-like family of transcription factors. The encoded protein functions as a transcriptional co-repressor, and is induced by transforming growth factor-beta (TGF-beta) to repress TGF-beta receptor II gene expression. This gene exhibits imprinted expression from the maternal allele in embryonic and extra-embryonic tissues. [provided by RefSeq, Jul 2013] (NCBI Entrez Gene Database, 136259)
Link: https://ncbi.nlm.nih.gov/gene/136259
Set type: transcription factor
Association: target gene-transcription factor associations predicted using known transcription factor binding site motifs
Measurement: association by computational motif search

Genes (2500):
TAF4 SYCE3 PPP2R5C ARRDC1 CPLX1 R3HDM4 TESMIN MRPL23 RNF213 RFLNA LMBR1 HIPK2 MEX3D TRABD2B TVP23C-CDRT4 TMEM240 ZXDC ZNF512B CAMK2G PHF7 PASD1 LEPROT CLMN SRMS RNASE7
GRID1 GAREM2 PRDM15 MGAT4B WDR45B ADCY8 QTGAL CUEDC1 ADNP GSDMA RORA NOVA2 LTBP3 COMMD3-BMI1 ZBTB7A ASMTL BRD1 FAM174C IGLON5 KIFC2 BAIAP2L1 SUMO2 MAP3K15 NETO1 RNASEH1
AXIN1 UPP2 SND1 KAT6A ZCCHC14 SOX18 MSI1 TCEA2 NR2F6 PLPP2 BSG TIMP2 CSNK2A2 PPP2R3B CARM1 CARD19 CRHR1 PIWIL1 NXN SLC45A4 LRP5 RNF208 PKDCC PRDM16 ATP6V1E2
KMT2C AGRN CCDC92B CCDC110 WEE2 DENND11 TGIF2-RAB5IF CACNG4 SOWAHC CERS1 BCORL1 RANBP9 TMEM132C AGO2 ZBTB7B SALL3 TMEM253 DIP2C KCNJ10 ARPIN-AP3S2 LPCAT1 ANKH DOK7 ZFR IRF2BP2
FNDC10 ZNRF3 SDC3 IQUB BACH2 PRKD2 CELF6 STK39 CD99 ZFP28 SEPTIN10 DRD4 TMEM276 RNF170 ACVR1 CPTP TRAF3 SLIT3 MACF1 PDZD4 RIMS4 KCNH8 CDKN1C CYB5R1 KIF26A
BMP8B FGD1 DVL1 GDNF ZNF618 RGS11 SALL1 SLC2A4RG KCNK9 PKMYT1 MLLT6 GIGYF1 NRARP GRTP1 CDC25B CLSTN1 SLC22A31 KCNQ1 NUDT14 PUSL1 PIANP MXD4 CAMTA1 METRNL LHFPL3
ATRNL1 RBPMS2 SRCIN1 MIER2 CACNA1B CCDC112 B3GAT1 LRIG1 MTSS2 SMURF1 EN2 KLF3 SAMD14 ZNF579 ZC3H12C USP34 UBE2L5 KIF12 AKT3 POLR1D CDH23 ZNF319 F8A2 MPP3 LRRC37A3
RUNX1 ECHS1 PMM1 HP1BP3 DIRAS1 RNF103 NAT16 PXDN PLCD3 EPHB4 PREX1 CENPB PPP1R15B SCO2 ANKRD9 PRICKLE4 TSPY10 NOC2L FAM78B RFNG PLD5 CAMK2N1 BMP1 REV3L GALNT9
MAP3K21 KREMEN2 LRRC73 IGF2BP2 MED13L CAPZB MAP4K2 TSC22D1 SLC12A7 GAS6 FOXC1 MLLT1 RNF228 CHD6 TEAD3 NR1H2 CACNA1H CTNNBIP1 PHRF1 CYS1 ARSD INSYN1 ELF4 CAMK2N2 KCNQ2
PLPPR3 SAMD1 CDK2AP1 EZR KDM2A PRRX2 DOC2B MLXIPL SATB1 CCDC188 PDE8B SKIL CCNF GATA2 SMIM29 SLC25A23 PDLIM7 IRX2 LMNA SCMH1 GSDMD TMEM121B KLF16 PLXNB2 BEND7
EML3 CHEK2 FBXO11 KIAA1549 SPATA6 ATXN2 KHDRBS3 RGS19 OPRL1 SLC66A3 SLC6A8 TRIB2 PTPRT FOXF2 ADGRB2 ZBTB34 FBXL4 SCD5 KAT2B ARSA ETF1 GSG1L SACK1G TFAP4 INTS11
RGMA ALPL F8A1 PPP1CA TTYH3 MEX3A PARD3 BHLHA15 CDC42BPB CTCFL DUSP8 HID1 GSE1 SMURF2 CNIH3 SMAD2 KIF13B PARD6G RILPL1 CANT1 EFNB2 CCNI GAS7 APBB2 POU6F1
SLC66A2 AGAP1 CHRM4 MAPK9 SPRN ZFP41 TMEM40 MAGEA9B MAN1C1 RGS12 PINX1 FUOM NACC2 ZBTB44 SLC7A1 ZBTB21 SHANK1 NPHP3 ACBD4 NATD1 NAA38 SOX11 TBC1D10B SLC25A29 MRPL41
RGS9BP RREB1 STX1B FBXO2 PTPN12 NOVA1 APCDD1 PPP2R2C JAG2 AUTS2 EHMT1 ZMYND19 SPAM1 DNMT3L ARHGDIG ELOVL1 CSMD2 BCL11A ENPP1 NTF3 ARHGAP22 GNG4 HEG1 HERC4 PRKX
MAFA VGF ZFPM1 H3C13 STK24 DLGAP3 STRN CBX7 CLYBL TULP4 INAFM1 NEMP1 CHML PRSS27 FOXI3 TRIM17 ADAMTS2 FYN RASA2 SGSH GATAD2B PLCXD1 FASN TP53I11 SCT
NT5DC3 NKX6-2 MFHAS1 UBL4A EIF4G3 PODNL1 GRIFIN N4BP2L1 TMEM163 PLXNA3 ENAH PLA2G12A KDELR2 ASPNAT ZNF865 SBNO2 LY6H SLC25A1 TCF3 ST6GALNAC4 MEIS3 LOXL4 CERK IHH CEBPA
TEX9 SPNS1 BEAN1 GABRD FAM131C SETBP1 TSPYL2 UCMA ZNF611 KLF4 SPAG9 NPTXR VMAC KLF12 WDFY1 SNTA1 LY75-CD302 JAKMIP1 SF1 ONECUT3 PKN1 RTL6 CHMP1A SPATA33 NSMF
TSHZ3 PLEKHA7 CARD11 SESTD1 AZIN2 ANO1 SLC2A1 MYO19 SAE1 SHKBP1 CIB2 UBTD2 PDZD2 RAI2 FOXH1 PWWP2B ABTB1 JPH4 UBE2J2 PRKCA ZBTB20 NECTIN1 NELFB FOXA2 WWC3
CYP46A1 RAB6B WNT4 PALM SYCE1 ZFYVE28 JMJD7 JMJD7-PLA2G4B KDSR ADCY7 MTUS2 EPHA1 TAFA5 GNAZ WDFY3 POU4F2 SLC27A4 IFNGR2 DNER SMIM10L2B PURG WRN DPF1 NRTN PTGIS
ENOX1 ENTPD8 KDM7A DBNDD1 B4GALT5 ATP8B3 NDST2 EGR3 PPDPF TCERG1L FZD7 SH3BP2 GDPD5 INSYN2A MYL11 PPAN-P2RY11 AP5B1 KCNK3 ARHGAP23 HIF3A CEP72 ARPC4-TTLL3 CRMP1 FBXL20 RHBDL3
EPHX3 ZYX PSIP1 PPP1R16A MSRB2 LMNTD2 TRAPPC3 IQSEC1 HLA-DMA SLC8A2 HES5 SLC5A3 FA2H TRNP1 CDH4 PHF21A CCDC102A MARCHF11 DENND5B SMIM24 CBX2 PRPSAP1 DPP9 NPRL3 TET3
POGZ PPP4R1 WDR47 IRX5 RASA4B NHSL1 PIERCE1 CNNM4 CASK CASKIN1 GNA13 ADRA2B DLG5 ZSWIM9 HOOK3 VAMP2 KCTD1 PFN1 USP48 PRAME ZNF296 INSR TWSG1 TMEM65 UNC13D
COX20 B4GALT1 PRXL2C UAP1L1 TNFRSF13C IL11 MMD2 VEZF1 VSTM5 SMIM44 TERT VPS37D YPEL3 MMS19 VEGFC RNF38 BRD3 ARHGAP9 AFDN LRRC14 GPM6B FAM193A IDH3A DPYSL4 PYGO1
ING3 MAGEA2 CSTB PIKFYVE GPR137B NANOS1 ZKSCAN2 PRR5-ARHGAP8 TARS3 SLTM SCRIB FOXF1 PSME2 ZNF395 IDNK NGFR CRTAC1 PRKD3 ADRB1 PDE9A SH3GLB2 SHC2 NOL4L ANKS1B DPY19L1
BEGAIN SEMA5A NELFA USP46 PIAS4 MLLT3 SHISA7 COBL KLHL17 TRIM62 RNF157 PABPC4 HRURF PLEKHM1 REV1 ZBTB25 MOB3A TP53INP1 TXN2 SDK1 NRAS MAX TUT4 TTLL8 SPRED2
ESYT2 H1-10 KCNK12 SACK1F GREB1L NPHS1 AMMECR1L MAN1A1 ALX3 BRAF SEC14L5 S100A10 RNF103-CHMP3 JAZF1 CCSAP FLT4 MARCKSL1 FZD10 PGBD5 HOXD10 SUSD4 LHX4 GLUL ZNF511-PRAP1 C2CD4C
CKB MROH1 FLNC WASL GPC1 TGFB1 KCNMB4 EPS15 ZDHHC23 SQSTM1 KANK2 TRIP6 CEBPD KDM4B H4C15 BOLA2B CFAP99 HYI CORO1B ABR BEND5 HOXD13 E2F1 PDLIM1 RASGEF1A
GSC2 TNRC6C ZNF704 DYNC1LI1 CELSR2 SP5 SS18L1 GRIK5 CHKA CNRIP1 EIF4EBP1 MESP1 DNPEP RTL5 PRKN LSM14B EEF2KMT FXYD6-FXYD2 GNG8 DRAP1 DEGS2 CABP7 CACNG7 ZNF362 SEPHS1
PANX2 DAGLA TCF20 LDOC1 SYDE1 ZNF347 ATP11B ABCC8 ZFP36L2 TMEM150C TBKBP1 IGF1R SMG6 ZFTA SGSM2 DOCK5 DPP4 MAFK HEBP1 CEBPB ARHGAP8 MXRA7 TTC7B FAXC BRD7
MCL1 CRTC3 CUL3 PPP6R1 CCKBR ZNF367 PMEPA1 XYLT1 PDGFC SEMA3F ZNF516 SYNJ2 GFPT2 MAPK11 LRRC10B ZBED4 PLXND1 SPPL3 IFT25 CSAG3 NKD1 CELSR1 LINC02893 ENTPD2 BACE2
PUS1 EEIG1 ATL3 CCNK ELAPOR2 UBA3 TMEM44 ARHGAP32 SEMA4D UQCR11 GPR12 F8A3 MYB CREBBP LONP1 BAD NCS1 GJB6 BID ZMIZ1 GNAQ ADGRG2 SLC39A13-AS1 ASPHD1 ACOT7
UTF1 GNL1 PDGFB NFATC1 SEPTIN5 GPRIN1 LRRC4B SKIDA1 NDRG3 HMX1 EEA1 GARRE1 RTN2 WDR53 TLE1 NADSYN1 FGFR3 ECI2 TPPP RPS6KA1 MMGT1 TMEM38A SOCS1 H1-0 ERN1
SLCO3A1 MED26 SETD3 CCDC92 CCDC122 MYRF ARHGAP12 FAM47E-STBD1 PITPNM2 AGPAT2 ZNF703 CDYL2 PTPRS ATP13A2 CD99L2 CACNG8 XKR6 IER5L FBH1 ZMYM2 AP1S2 ADCY5 ZSWIM6 SFRP1 SHISA8
CLCF1 DNAAF9 ECHDC3 CHKB ERVMER34-1 ADAM12 SCN5A P3H3 LRRC24 MAGED4B FZD2 PTPRH CPVL SNAI3 CACNB1 SERTAD2 BNIP3 BRF1 SLC25A6 GABBR1 LZTS1 PRKCSH GOLGA6L2 MCF2L LMNB2
FOXM1 TULP3 LNX1 ACTC1 HIC1 TTC6 SKAP1 TNFRSF11A RAPGEF2 OAF EPS8L2 CIMAP1B CCDC42 GAL3ST3 KCNIP2 PITPNM3 WWC2 UBE2O LRRC38 MCM7 KPNA3 CMTM4 GOLGA2 MARCHF10 NOTCH2NLB
UBE2Z STAG3 GUCY1A2 PAQR9 PIGZ HDAC5 CACNB4 MYO1E DENND10 CPLX3 CYFIP1 WIZ CBLN3 ZNFX1 TTL ZBTB24 WBP1 FBN3 SCAF4 DIAPH1 PATZ1 TFPI BEND6 EFNA2 EPOP
ZC3H7A H2AC11 GRK5 SURF1 PFKL CD164L2 BCL7B CAMK1D GRHL1 GATA5 MEIS2 CUL7 TMEM238 NUP160 SYCN SRRM3 LINGO3 RASA4 DOCK6 STAC2 UBTD1 RNF126 PATL1 CRYZ TYW3
ARHGEF17 ARVCF SLCO4A1 EXD3 NOXA1 PLEKHD1 EPN1 ESAM TMCC3 SFTPC TMEM263 STARD9 FBXO33 POPDC1 PRKCQ TELO2 HS3ST5 NCKAP5L PSCA TSPAN2 KCNC4 SYNC HCN4 TBPL2 NUDT8
AGPAT3 NR3C2 SLC35E4 CHD3 KSR1 MMP23B CRB2 SEZ6 NECTIN2 SH3KBP1 NME3 CSMD1 DYNLL1 TOX2 ARHGEF4 SYPL1 TMEM158 FSCN1 AIF1L MBTD1 PLD2 PPP1R18 C1RL ODAD1 CDAN1
KIAA1755 KLHL32 SOX17 PTGES2 MAPK1 KCNK1 RRP36 CHD1 NR1D2 KLHL25 UBR5 VENTX TPGS1 TRAF6 RAG1 LPIN2 ILKAP INHBB BRINP1 XPO5 FOXO1 CXCR4 PKD1 TCTA MTURN
EGLN1 PAPSS2 ZNF384 IDH2 LLGL1 RNF19B OPRD1 CISD3 HAPSTR1 LATS2 SSH2 DNAJB14 POC1B-GALNT4 WNK4 CSNK1G2 VAX2 ZCCHC10 TMCC2 CHRNA3 NR6A1 ASAP1 ZNF316 EIF4E1B ALOX5 B4GALNT1
NKAIN1 AP3B2 NXPH3 ERFE SH3D19 LRFN1 ZSWIM4 CLBA1 SRPK1 ITPK1 PRR18 PPP3CB PGGHG RAB22A WHRN FRMPD1 ROCK1 DENND2A TRIM7 TBC1D10A RGCC DCLK3 PTPMT1 BBLN TMEM255B
AURKAIP1 PHF21B GPR26 USP32 TRIM65 NPPC ULK1 PGM3 MAFB SIAH2 FOXP1 NIFK FGFR1 HHIP ATP5ME SLC49A3 MAGEA10 YPEL2 CD24 SLC18A3 TRPM5 USH1G TANGO2 GRM2 EPHB6
C1QL1 CBFA2T2 TMEM134 MAGI1 TRPM2 RNF217 STUB1 TRIM25 HS6ST1 TMEM59L ADAMTS17 SPIRE1 KCNH3 UQCC5 TMEM245 RABAC1 VAV2 TLE5 TRMT61A PEMT ZNF7 FIGLA ZIC5 BRAT1 AFMID
SH3PXD2A D2HGDH CRYL1 ZNF160 KCNG2 FLYWCH2 MEIS1 SLC6A20 TMEM50B PAFAH1B3 GDF7 LIN28A SNTG2 ATP2A3 RAB6A RETREG1 CBX6 PRICKLE1 KCNB1 AFAP1L1 NUAK1 TXNDC16 ATP9B SCUBE1 HSPA8
LAMA5 RHEB RAD21 DRC4 NCOA6 RASGRP2 CASZ1 PPFIA3 DNAH3 ACAA2 REEP6 FOXI2 HS3ST6 TBC1D5 TASOR TWIST2 CAMSAP1 SLC66A1 SCAF1 TP73 CHSY3 INPP5E SUV39H2 REEP1 PTK7
FOXE3 ELFN1 IRAK1 SUN1 CDPF1 KCNH6 SOX8 RAP1GAP YWHAZ MAST3 C2CD2 EVC RFX3 DMTN SOX12 BCL2 MYH9 POMC PROB1 TMEM259 INO80 SNCB SYT2 APBB1 GPSM1
KHK GTF2IRD2B KLK8 SYT15B AMPH HLF PLAGL2 ENTREP3 SEMA6B USP22 LIN9 GSDME CSAD NDN ASCL1 WDR86 GCLM SALL4 SYDE2 CCNO CYB5R3 NECAB2 DISP3 CSPG4 CPNE5
RIPK2 FBXL16 MATN4 CRIM1 NTN4 RRAGD DECR2 PRR3 MAFG SOAT2 SIK3 PXDC1 HCK DEAF1 RAPGEF5 MED15 LMX1B STON1-GTF2A1L FBLN5 AP3D1 PLEKHN1 BACE1 KCNMA1 VPS37C DACT2
LGI3 B4GALNT3 ATXN7L3 MYO5C CRELD1 IGSF9B CNOT6L FBXL17 FOXD1 SLC22A3 TMEM131L TSPAN17 ADAMTS5 HIVEP3 DNAJC5 POPDC3 PKP2 LRRTM1 FAM50A SCN1B FAM120C TPRG1L FZD4 STAU1 USP25
CADM4 ATP11A RND2 NUTM2E NETO2 CALM3 IMPA2 COX7A1 NKX2-8 ZCCHC24 HDAC4 ADGRL1 POU2F1 TRMT1L SELENOO KIF3C SLC16A11 SPINK2 HSDL1 DNAAF1 ACTR1B AFF4 POU3F2 MMP24OS ST20-MTHFS
ZC3H4 RAB11FIP4 NALF2 GNB1 FEM1C SUSD3 GOLGA6L10 ZDHHC14 DDX59 SAMD12 PDPK1 EMP3 TCFL5 TK1 DLL4 NPC1 PTPRJ VOPP1 ZNF48 ABITRAM ZNF641 ARPC5 METAP1 AMDHD2 RDH10
PLEKHA5 RTN4RL2 RHOT2 KRI1 KEAP1 MCUR1 TPT1 ARFGEF3 CAPN5 TCF24 BAMBI NDRG2 MYO1D CISH TMEM47 ATP2A1 PABPC1 DENND2D SYP MMS22L TDRP ZBTB12 RFX4 MYO5A DTNBP1
RECQL4 CDK17 IQGAP1 CITED4 CCDC78 RNF145 ERBB3 XPO7 FAM81A GNG7 MAPK15 HEATR6 PAG1 TTLL9 DUSP15 TIGD5 MPST CENPT MTCL1 GPR153 FLII NLRP3 ABL1 ORAI3 PACS1
B3GAT2 SRSF12 NAT14 NTSR1 SPPL2A FHIP1A H2AX CACNA2D1 EOGT GSKIP ZDHHC13 ERICH1 MAP4K5 CACNA2D2 RAP2A HHEX GPC4 PJA1 TBC1D24 XXYLT1 POFUT1 CDK9 ARL8A JPT2 PIP4K2B
ASAP2 KCND1 ETNK2 KLF13 COL8A2 NRG3 TMEM151B TMCO4 NCOA3 KCNB2 FAM78A RBMXL1 KYAT3 NOTCH3 MATN3 CMIP DUSP7 ABCA3 PSD2 PAH PBX3 BTG1 RNASEH2A CYP24A1 MZT2A
TSPAN9 MGAT5B PTGR3 FBXW4 LRRC20 AFG3L2 IGF2BP3 CARNMT1 VARS1 ANKRD10 TADA2A ZIC2 ZC3HAV1L HOMER3 WT1 PRR5 ACOXL CDHR5 TBX2 HCN2 KDM6B PDXK KIF5C SCGB3A1 PITRM1
PSMG2 CFAP418 NKX1-1 WIPF1 CTSD UTP18 NKX3-1 ANKRD16 BARD1 TPBGL DOCK9 FMNL3 TPTE BMP2K TRAP1 CCSER2 EVA1B PPP1CC GCSH KIF21B VAT1 YARS1 ATP8B1 SLC25A17 ANKLE2
KRABD3 EML4 CARS2 DOCK7 FBXL13 SMG1 TNFRSF12A EIF4E3 AK1 MPND ZNF696 TMEM266 ZDHHC21 TGFA ZNF852 GPR146 ALPK3 COL22A1 TMEM275 MFGE8 EHD4 GRB14 MAP7 HAND2 DMBX1
SENP5 LDLRAP1 KRTCAP3 PTPN9 PPP1R3G PCBP3 BSPRY VCY SPATC1L ATP8B2 RBMS1 UBE2Q2 CABLES2 NAA10 ARHGAP4 RING1 HMCN2 FOXO6 SMARCC2 WNT11 TIRAP SH3PXD2B KLHL13 PIP4K2A AP1G1
DHRS1 MYO5B BRI3BP DNAH10 TMDD1 SAMD4B RTKN2 NXPH4 FBXO41 AKR7A2 KL SLC37A4 LNX2 PUS7 BHLHE23 GBX2 BARX2 COL20A1 STBD1 DMWD ARHGEF25 NEDD4 DUSP16 MYEF2 SLC12A1
CDC37 INSM1 NCOR2 TPM2 CIB1 TMEM221 ZNF652 NDUFB11 PLK3 TMEM161B MBOAT2 DHX58 DAZAP1 ZNF318 HRH3 MTCH1 LCAT GAB3 CCN2 LRRC45 GALNT10 LAG3 LONRF2 PPM1J ABCC4
ADORA1 ADAM10 RASA3 TUBB4A ITGB4 ZNF853 LRMDA ERBB4 RPL7 NYNRIN FAM131B ITPKC PHF12 TFAP2C FAM110A NUBP2 TEAD2 KATNAL1 CPNE7 SLC38A10 SLC25A37 ADAMTSL4 INPP5F NRP1 AJAP1
CASTOR1 SOCS6 ACSL4 GRIN2B HMG20A ZNRF1 MPPED2 BAIAP2 SLC9A7 PSTPIP2 PEDS1 FBRSL1 NBPF10 CPEB2 TMEM250 ZBTB46 SP3 NPTX1 UBL3 LOC390937 TBC1D4 INAFM2 MAP2K2 LMX1A CXXC4
THAP12 GVQW3 ITM2C CD177 DCAF15 UBE2N KLF15 ACTR5 ARHGAP42 LBHD2 DOK5 TNIK DPH7 A4GALT MAGED4 SOCS3 XPO6 CNOT6 AJUBA MRPL11 CBX4 PODXL2 STX16 MMD ANKDD1A
SFPQ NOTCH1 PLEKHG4B PNCK ENTREP2 GIT1 ING1 YPEL4 ST14 SAPCD2 SLC20A1 CDK4 COLEC12 MDK FZD8 SMAGP ANP32A FAM220A SMIM10L3 ARFGEF1 EPHB2 TWIST1 KLK6 MAPK12 ADAM19
NOS1AP PAX1 TNFRSF21 LGALS12 GABRE STUM SRXN1 AGTPBP1 CADPS2 HSF4 PPP1R12C BCL9L RAB31 SSH1 KREMEN1 STRN4 DSEL AAMDC SDCCAG8 PPIA STYXL1 CNNM3 ARHGEF1 RBFOX3 GNPNAT1
ISG15 PHACTR3 TRIM52 LPAR1 RRBP1 PRKCZ ADAMTS9 ZNF385B ZNF888 HNRNPF ANKRD52 MTA1 FCHSD1 TRIM47 NKAIN2 ARAP3 NUTF2 MKRN1 ADAMTSL5 EFHD2 CAMSAP2 STOX2 RBM38 EFHC1 WASF1
EOLA2 FIZ1 KCNIP4 FRMD5 NDUFAF8 TACC3 GAB4 MAP4 ERC2 RMC1 RSF1 PTPRD MAPK8IP1 MTCL2 SPINDOC ERGIC1 FZR1 SMIM14 HS2ST1 DPYSL2 DLGAP4 ACER2 PRTFDC1 VAV3 MED6
EDEM1 TPSD1 UBAC1 UACA C1QL3 MARCHF4 INPP5A CC2D1B PPEF1 EVI5L FAM20B LRCH4 PTCH2 CDH24 PRSS12 AHCYL2 DYRK1B DNAJC22 URGCP-MRPS24 IRX3 ERLN ESYT3 RGL2 SPRY4 ITPRIPL2
NOG MAP1S PID1 STKLD1 SHANK3 PITX1 SREBF2 GAMT HES2 NOP9 GJD2 STIMATE STIMATE-MUSTN1 RNF144A ZNF609 HYCC1 MBD6 SNX30 IRS2 PEAK1 PLPP1 TCEA3 SEC61A2 TMEM9B COA8
NKX2-2 KLK1 PAXIP1 ZNF761 PNMA6A ABCB9 PELI1 C2CD5 ADAMTS8 NLGN2 HGSNAT CBFB RAB11FIP2 APRT MED14 NPY4R2 BCAR1 POLR2H N4BP2L2 PBX2 CACNA2D3 ADAMTS15 XKR9 ALPP OAZ2
MMP28 FIGNL2 MVB12B HRK TMEM164 ADAMTS7 RNF130 ZNF232 TIGD3 EMP2 SH3RF1 STOM MAGEA6 ARHGAP36 RAI14 HAPLN4 TLCD3A EXOC2 THEMIS2 RHBDL1 U2SURP RAP1GAP2 SSTR4 MAEL LRP3
KCNE5 ANKRD13B H2AB2 OLFML2B SPMAP2L CDON DNAJC30 BUD23 GARIN5A LRP12 CRACDL BICC1 SEC14L3 CELF4 DCTN2 REM2 PIGP DUSP5 MMAB FLT3 CRAT P2RX2 NADK2 ARHGAP26 HOXD8
LMF1 LAMC1 PLEC N4BP2 FBXW5 MLXIP CDC34 TNNT3 TBL2 FREM3 CAVIN1 ATP7B PNMA1 MOGAT2 HSF5 PPP4R2 PIK3AP1 VSTM2L EGLN2 LYSMD4 SRSF2 DNMT1 PTPRCAP SNX25 BRMS1L
SNX16 GRB10 ANK1 PMPCA ENTR1 JOSD1 RIMS3 SUSD2 MAP3K3 CIAO1 GPC2 ZNF639 CERS3 SLC4A7 ANKRD13D KLHL29 CSGALNACT1 ACTA1 SHE DNASE1L1 ARAP2 SORCS1 CAPN15 WWP1 ZDHHC18
KDM3B ANKRD62 PABIR2 RYR3 GOT2 ACACA SLC38A1 NDST3 POLD1 DCLK1 RTL8A RPL28 GREB1 ATP6V0A2 CREB3L4 TMEM171 COL18A1 BLTP3B DIPK1A TKT TIAM1 NFXL1 EBF4 HOXA13 KCNJ4
DHX34 PFKM RDX TTYH2 GAS1 DNAJA1 APTX CKS1B FAM193B PRPF40A NRBP2 HNRNPL OTUD4 ZNF616 KIF17 TBX4 MTHFR ADCY9 ZNF492 BLACAT1 GPR27 L1CAM CIZ1 ZFYVE21 CTPS2
ANO7 YPEL5 KRT8 MN1 ZNF385A CSNK1D DIXDC1 TONSL CYFIP2 ZNF699 HNRNPDL TOB2 COL4A1 GOLGA6A IRX1 CDC42EP2 MRPS34 IQANK1 BRD10 SPESP1 ZNF836 MEF2D RYK AMOT BCL7C
F2R TSPAN14 ITGA3 PHOSPHO1 ZHX3 CLCN2 DEPDC5 PCDH10 PRRC1 CFAP46 TPTEP2-CSNK1E METAP2 ZNF385C PWP2 SAMD11 KIAA0930 NYAP1 ARHGEF3 USHBP1 LIX1L CTXN1 KCNC1 PDIA2 RC3H1 METTL21A
FAM20C SH3BGRL GLRA1 IFNLR1 RASIP1 MCAM ADAM8 S100A13 ACVR1B PPP1R14B BCAM TMEM98 DHCR7 GOLGA8R GOLGA8O GOLGA8K ACD UCP2 KCNH4 FAM219A CDK5R2 MOCS1 CUX1 DIPK1B INTS6
WWP2 HOXC12 PKNOX1 LRRC8E SCX HES6 THOC6 PPFIA1 LONRF1 ATP8A1 ARHGDIA SYNCRIP FOSB GOLGA6L7 SDR16C5 ACKR4 HMX3 LGI2 REEP4 SLC35E1 EFNA3 SEMA7A TMEM178B ATG4B THAP4
UCK1 KLK13 ADSS1 RBM15 PLCB3 SRGAP2B ADAMTS18 AKAIN1 CDIP1 ALDH4A1 POGLUT3 ZNF10 SGPP2 CD302 ADAM11 GALNTL6 DNAJA2 MINDY4 MTMR10 SLC16A2 PTMS CACUL1 UNC13A MAP2K3 ICOSLG
CHST8 PPHLN1 YAF2 APOA1 TSEN54 BRWD3 SLC27A6 SEZ6L2 MACROD1 CD248 RARG BAIAP3 NECAB3 GPR135 ACO2 MATCAP2 TCOF1 COX17 MORC4 SUSD1 FRMD1 ZNF775 ILDR2 HYKK ASTN1
TRAK1 TNNI2 CTDSP2 EFS AKTIP RAB28 CCDC88C SRRM4 WRAP73 PSMD2 CDC42BPA FAM124A GTPBP6 ATG3 MMP11 MYLK GREP1 PPP4R3A TMCO1 ACAP2 NECTIN4 PIAS3 TRMT2A BEX2 SNAP25
ICA1 NELL1 CLDN3 PTPN21 HS3ST3A1 ANOS1 QSER1 TESC USF2 RGS10 PTGES3 CEMIP FOXA1 MRPL40 COX6A2 DLX2 RASD1 FBXO39 DCTD TSPAN32 PLEKHF1 ALG11 KIAA1191 IPMK S1PR2
GRSF1 GRK2 NPIPA6 DNAJB2 NALCN ANKRD30A CYP2W1 ZFP36L1 TMEM127 PTGFRN ZBTB39 FXYD7 NACAD UTRN NUCB2 MTUS1 PPP3CC SNX6 ASF1B OSTF1 SLC22A17 CORIN PSMA7 TTLL10 TTC39A
NKX2-5 JUP FBXL6 MMP17 DOT1L PPIB ZNF281 ACTL6B SAMD10 BARX1 TLE7 RHBDF1 FAM236C LRP11 MLNR CACNG6 VPS18 L3MBTL4 TRIM11 IGDCC3 WASHC1 KCNV1 RARRES1 TMEM276-ZFTRAF1 GLIPR2
EMILIN3 CFL2 AK8 TRAF4 TFCP2L1 PTEN VSIG2 FAM20A GNB4 PABPN1 RASSF2 THAP11 ELOVL2 COL24A1 PPP2R3A PPP1R35 NRG2 MOXD1 DENND1B JAG1 SVBP ZNF236 MYZAP CELF5 WNT7B
HS3ST2 NR4A2 KALRN SCN4B PRKAA1 MAP3K2 SMIM7 ST3GAL1 CHRNA5 RADIL TRAPPC9 PTGS2 ZNF83 IRF2BP1 PPP1R14A CHRND EMC8 SOS2 EXT1 RBX1 BRSK2 SUPT3H GOLGA8M CHD7 ACRBP
DNAJC13 USP3 DYNC1LI2 FAM228B TUBB4B COPRS ZNF777 KRTAP2-3 JSRP1 PIAS1 CPXM1 MSX1 PROC ZNF600 SLC24A3 KIF26B CCDC71 RPL22 COL1A2 MTA3 FNDC11 NCMAP PTCH1 RHOG NUP62
XKR5 SMARCD3 ATP5PF MCFD2 EXOC7 KCNJ12 SMC1A ZNF677 CIMAP1A TLE6 CYP26B1 KCNJ8 SLC25A40 NKIRAS1 PKIA POTEJ CAMK2D DNMT3B TBC1D25 SYNGR4 HERC3 PLTP SLC52A2 CHRFAM7A KCNT1
SBNO1 PIP4P2 BCAS4 UBE2W TSTD1 CARMIL2 TMEM220 IRX4 DACH1 PPP1R13B RIBC2 SMC1B AMN1 ZFP62 LRP8 KIF1C FNIP1 CAMTA2 WDR77 KCNK15 GOLGA8G SERTAD4 PCDHB16 RELA VCX2
TRIM67 MFSD6L KIF13A PCBD2 TMEM208 MRPS6 CHST13 ENOPH1 WDR1 SMPD3 LIF SPMIP4 PTTG1IP RASAL1 IQCC TMED7-TICAM2 RNF24 POLRMT FHOD1 LCA5L CLASP1 GFUS PLA2G15 ATP5PD HEY1
ITSN1 SETD5 USP39 GLS2 KAT2A DGCR2 COLEC11 BAHD1 ZDHHC20 CPOX PKNOX2 RGS17 RSPO4 HPN LURAP1 AMER1 OLFM2 BICDL2 MIDN GJB2 ST6GALNAC2 CCZ1B HNRNPK OBSL1 SPTBN2
PRKCB HDAC10 YWHAH NCOA1 LACTB2 KCNAB3 NUMBL TAB1 KCTD15 ELOVL4 SLC41A2 MOCOS C5 ZNF57 SOBP RPS6KL1 PRKAR2B CCDC93 FADS6 EFNB3 FAM199X CAMKV GMPS ATG2B TMEM131
DUSP3 RAPH1 PHC2 TMTC4 PRTG ARHGAP21 MAP3K8 PRXL2B TRANK1 KANK4 DYNLT1 ALKBH2 PAQR5 AXL GOLGA3 PPP2R5E ENG KLF2 BOLL RAN FEZF2 ISCA2 WSB2 TEX14 IGBP1C
NABP1 FAM25G GPR156 ARRB2 CDC25C IGSF21 ESPN DAZ3 DAZ1 AAMP PIK3R1 GGA3 FAM120B OGFRL1 TRAM1 REL ASB10 RIMS2 RAD51C RFX1 HOMER1 HERC5 ARID3C FRAT2 DTNB
NRG4 CTHRC1 AMELY SVEP1 GGT7 PTPN14 TESK1 LIN7B R3HDM2 TENM4 RELT VWA1 PKP4 KRTAP10-1 CAVIN3 MYO9B ACAP3 UBTF SYN1 NHP2 NPAS2 SAMD5 DSC3 PTPRU ANKRD37
HPS6 CLCNKA NAB2 MYCL RHPN2 KCTD13 PNMA3 PLXDC2 SH3BP4 CYLD ANKMY1 CACNA1G GPR139 CFAP410 SNED1 NCOA2 ENC1 GEMIN6 SRSF7 SWAP70 CPSF1 ENTPD6 KCTD11 NEDD4L SDC1
